Organism: Homo sapiens
Source: Harmonizome dataset CCLE Cell Line Gene Mutation Profiles
Set type: cell line
Association: gene-cell line associations by mutation of gene in cell line
Measurement: gene mutation by hybrid capture sequencing

Genes (103):
AAK1, ACACA, ADAM12, ADAM28, ADGRG4, AFF3, ALS2, AURKC, BCR, BIRC3, BMP4, CACNB2, CDK11B, CLTCL1, CREBBP, CRTC1, CTBP2, DDR2, DGKB, DGKG, DRD2, EDN1, EIF2B5, EIF2S1, EPHA6,
EPHA7, EPHB2, ETV1, FANCI, FLI1, FLNB, FN1, GHR, GLYAT, GRIK1, GRK7, GUCY2C, HCK, HMGA2, HNF1A, HSP90B1, IGF1R, IL2RA, ILK, INSRR, IRS1, ITPR2, KAT6B, KDM5A, KIAA1549,
KMT2C, KPNA5, LATS2, MAML2, MAML3, MAP2K1, MAP3K1, MAP3K14, MAP3K4, MCM3AP-AS1, MYD88, MYLK, NCAM1, NCOA3, NFIA, NIPBL, NOTCH4, NPR1, NPRL2, NR1H2, NUP133, PAX3, PDGFRA, PGGT1B, PGR,
PIK3C2G, PLPP5, PRKDC, PRKG2, PTK2, PTPRT, RAP1GDS1, RAPGEF2, RBBP8, RBL1, RBPJ, RECQL4, RNASEL, ROS1, RPS6KA5, RPS6KB1, RPTOR, TAF1L, TAOK3, TLK1, TMEM123, TNIK, TP53, TRIP11, TTN,
VEGFC, ZNF521, ZNF608

Gene list: MOLP2
cell line derived from haematopoietic_and_lymphoid_tissue (Cancer Cell Line Encyclopedia)
